# dorsal fin distal radial

Organism: Danio rerio
Source: Alliance of Genome Resources curated wild-type expression
Aspect: zebrafish anatomy

Rod-like internal median skeletal support bones of the dorsal fin, which articulate with the lepidotrichia distally.

Genes expressed here (1):
- dlx5a (distal-less homeobox 5a): (Juvenile:Days 30-44, RNA in situ) PMID:24858471

Identifier: ZFA:0000936
Synonyms: dorsal fin distal radials
Parent terms: is a dorsal fin radial; part of dorsal fin pterygiophore
